SPI2 iModulon
Salmonella enterica Typhimurium LT2, iModulonDB, dataset core

Category: Uncharacterized
Method: independent component analysis of an RNA expression compendium
Expression variance explained: 5.51%

Member genes:
- STM0972: homologous to secreted protein sopD [Transcription]
- pipB (STM1088): Pathogenicity island encoded protein: SPI5 [Function unknown]
- sifA (STM1224): lysosomal glycoprotein (lgp)-containing structures [Function unknown]
- ssrB (STM1391): secretion system regulator: transcriptional activator [Transcription]
- ssrA (STM1392): secretion system regulator: Sensor component [Signal transduction mechanisms]
- ssaC (STM1394): secretion system apparatus protein [Cell motility]
- ssaD (STM1395): secretion system apparatus protein [Function unknown]
- ssaE (STM1396): secretion system effector [Function unknown]
- sseB (STM1398): secretion system effector [Function unknown]
- sscA (STM1399): secretion system chaparone [Function unknown]
- sseC (STM1400): secretion system effector [Function unknown]
- sseD (STM1401): secretion system effector
- sseE (STM1402): secretion system effector [Function unknown]
- sscB (STM1403): secretion system chaparone [Cell motility]
- sseF (STM1404): secretion system effector
- sseG (STM1405): secretion system effector
- ssaG (STM1406): secretion system apparatus [Function unknown]
- ssaI (STM1408): secretion system apparatus
- ssaJ (STM1409): secretion system apparatus protein [Intracellular trafficking, secretion, and vesicular transport]
- STM1410: putative cytoplasmic protein [Function unknown]
- ssaK (STM1411): secretion system apparatus protein [Cell motility]
- ssaL (STM1412): secretion system apparatus protein [Function unknown]
- ssaM (STM1413): secretion system apparatus protein
- ssaV (STM1414): secretion system apparatus protein [Intracellular trafficking, secretion, and vesicular transport]
- ssaN (STM1415): secretion system apparatus protein [Cell motility]
- ssaO (STM1416): secretion system apparatus protein
- ssaP (STM1417): secretion system apparatus protein
- ssaQ (STM1418): secretion system apparatus protein [Cell motility]
- ssaR (STM1419): secretion system apparatus protein [Intracellular trafficking, secretion, and vesicular transport]
- ssaS (STM1420): secretion system apparatus [Intracellular trafficking, secretion, and vesicular transport]
- ssaT (STM1421): secretion system apparatus protein [Intracellular trafficking, secretion, and vesicular transport]
- ssaU (STM1422): secretion system apparatus protein [Intracellular trafficking, secretion, and vesicular transport]
- ugtL (STM1601): putative membrane protein
- sifB (STM1602): Salmonella translocated effector: translocated by SPI-2 [Function unknown]
- yncJ (STM1603): putative periplasmic protein [Function unknown]
- sseJ (STM1631): Salmonella translocated effector [Lipid transport and metabolism]
- STM1698: putative inner membrane protein
- STM2137: putative cytoplasmic protein
- STM2138: putative cytoplasmic protein [Function unknown]
- STM2139: putative inner membrane protein
- STM2287: putative cytoplasmic protein [Post-translational modification, protein turnover,and chaperones]
- STM2780: pipB-like protein [Function unknown]
